# rectal benign neoplasm

Organism: Mus musculus
Source: Alliance of Genome Resources disease annotations
Evidence codes: IEA electronic annotation

An intestinal benign neoplasm located in the rectum.

Associated genes (7):
- Fos (Fos proto-oncogene, AP-1 transcription factor subunit): marker via orthology, IEA based on FOS (Hsa)
- Mapk8 (mitogen-activated protein kinase 8): implicated via orthology, IEA based on MAPK8 (Hsa)
- Mthfr (methylenetetrahydrofolate reductase): implicated via orthology, IEA based on MTHFR (Hsa)
- Pik3ca (phosphatidylinositol-4,5-bisphosphate 3-kinase catalytic subunit alpha): implicated via orthology, IEA based on PIK3CA (Hsa)
- Pik3cb (phosphatidylinositol-4,5-bisphosphate 3-kinase catalytic subunit beta): marker via orthology, IEA based on PIK3CB (Hsa)
- Pmepa1 (prostate transmembrane protein, androgen induced 1): marker via orthology, IEA based on PMEPA1 (Hsa)
- Wrap53 (WD repeat containing, antisense to Trp53): marker via orthology, IEA based on WRAP53 (Hsa)

Identifier: DOID:1984
Synonyms: neoplasm of rectum; rectal neoplasm; rectal neoplasms; rectal tumor; rectal tumors; rectum neoplasm
Parent terms: is a intestinal benign neoplasm; is a Colorectal Neoplasms
